attachment of spindle microtubules to kinetochore
Aspergillus nidulans FGSC A4, Gene Ontology annotations

The process in which spindle microtubules become physically associated with the proteins making up the kinetochore complex.

Identifier: GO:0008608
Synonyms: attachment of spindle microtubules to chromosome; kinetochore-microtubule attachment; microtubule anchoring at kinetochore; spindle chromosome attachment; spindle kinetochore attachment
Parent terms: is a cell cycle process; part of metaphase chromosome alignment
Child terms with annotated genes: sister chromatid biorientation (11); attachment of mitotic spindle microtubules to kinetochore (16); attachment of meiotic spindle microtubules to kinetochore (1)
Aspect: biological process
Evidence codes: IBA biological aspect of ancestor; IEA electronic annotation

Genes annotated directly (3):
- ANIA_01398 (DASH complex subunit DAD2): involved in, IBA
- ANIA_05221 (kinetochore-microtubule binding complex subunit SPC105): involved in, IBA
- ANIA_10225 (uncharacterized protein): involved in, IBA

Genes annotated directly: involved in, IEA (8):
- ANIA_00143 (DASH complex subunit DAD3 family protein)
- ANIA_01026 (uncharacterized protein)
- ANIA_02768 (uncharacterized protein)
- ANIA_03710 (DASH complex subunit DAM1)
- ANIA_04612 (DASH complex subunit SPC19)
- ANIA_05815 (aurora family serine/threonine-protein kinase)
- ANIA_08719 (DASH complex subunit HSK3 family protein)
- ANIA_11344 (DASH complex subunit DAD4)

Further genes annotated to more specific terms (12):
ANIA_00696, ANIA_09467, ANIA_07048, alpA, nuf2, ndc80, ANIA_04804, ANIA_04961, ANIA_05115, ANIA_04265, ANIA_02686, spc24
